DisGeNET Gene-Disease Associations
Organism: Homo sapiens
Source: Harmonizome
Gene-disease associations sourced from curated repositories, GWAS catalogues, animal models and the scientific literature

Diffuse Demyelination Of The Cerebral White Matter: GFAP, HTRA1
  A diffuse loss of myelin from nerve fibers in the central nervous system. (Human Phenotype Ontology, HP_0007162)
Hereditary Sensory Radicular Neuropathy: DNMT1, RETREG1, NGF, NTRK1, SPTLC1
Hereditary Chorea: CACNA2D2, NKX2-1, PDE2A
Presenile And Senile Dementia: IL1B
Autosomal Recessive Limb Girdle Muscular Dystrophy: CAPN3, DYSF, FER, SGCA, TRAPPC11
Peripheral Angiopathy In Diseases Classified Elsewhere: MSTN, SELL
Cryptogenic Late-Onset Epileptic Spasms: STXBP1
Silent Myocardial Infarction: MTHFR
Autoimmune Nephritis: ESR1, TNFSF13B
  disease cluster belonging to disease group immune (Genetic Association Database)
Neonatal Inflammatory Skin And Bowel Disease: ADAM17, EGFR
Bronchial Fistula: COL2A1
Phosphohydroxylysinuria: HYKK, PHYKPL
Mitochondrial Pyruvate Carrier Deficiency: MPC1
Horizontal Gaze Palsy: ROBO3
Severe Early Childhood Onset Retinal Dystrophy: RPE65
Cervical Vertebral Dysplasia: POLR3A
Diaphanospondylodysostosis: BMPER
Ovarian Germ Cell Tumour Mixed: KIT, MAPK1
Neurocirculatory Asthenia: SLC6A2
  A somatoform disorder that involves heart disease symptoms without any identifiable physiological abnormatlities. (Human Disease Ontology, DOID_11569)
Central Nervous System Depression (Disorder): ABCB1, COMT, CYP2D6, OPRM1, UGT2B7
Recurrent Thyroid Carcinoma: TG
Benign Neoplasm Of Esophagus: DCC, EGFR, LZTS1, RNF6, TGFBR2, WWOX
Anhidrosis, Isolated, With Normal Sweat Glands: ITPR2
High Turnover Bone Disease: PTH, VDR
Degenerative Lumbar Spinal Stenosis: LSS
Striatal Necrosis: MT-ND6
Adult Myxopapillary Ependymoma: HOXB13, NEFL, PDGFRA
Solid Papillary Breast Carcinoma: KRT7
In Situ Follicular Lymphoma: BCL2, IGH, MME, NOS1, NOS2
Gastric Retention: VIP
